solute:monoatomic cation symporter activity
Arabidopsis thaliana, Gene Ontology annotations

Enables the transfer of a solute or solutes from one side of a membrane to the other according to the reaction: solute(out) + cation(out) = solute(in) + cation(in).

Identifier: GO:0015294
Parent terms: is a monoatomic cation transmembrane transporter activity; is a symporter activity
Child terms with annotated genes: carbohydrate:monoatomic cation symporter activity (19); solute:proton symporter activity (32); monoatomic anion:monoatomic cation symporter activity (1); solute:sodium symporter activity (2)
Aspect: molecular function
Evidence codes: IDA direct assay

Genes annotated directly (2):
- NAT12 (nucleobase-ascorbate transporter 12): enables, IDA PMID:25135661
- PDE135 (Xanthine/uracil permease family protein): enables, IDA PMID:25135661

Further genes annotated to more specific terms (34):
- AT2G18480 (Major facilitator superfamily protein)
- AT2G20780 (Major facilitator superfamily protein)
- AT3G19940 (Major facilitator superfamily protein)
- CCC1 (cation-chloride co-transporter 1)
- CLC-A (chloride channel A)
- CLC-B (chloride channel B)
- GTR1 (Major facilitator superfamily protein)
- GTR2 (Major facilitator superfamily protein)
- HAK5 (high affinity K+ transporter 5)
- INT1 (inositol transporter 1)
- INT2 (inositol transporter 2)
- INT3 (nositol transporter 3)
- INT4 (inositol transporter 4)
- MSS1 (Major facilitator superfamily protein)
- PGLCT (plastidic GLC translocator)
- PMT1 (polyol/monosaccharide transporter 1)
- PMT2 (polyol/monosaccharide transporter 2)
- PMT5 (polyol/monosaccharide transporter 5)
- PMT6 (Major facilitator superfamily protein)
- STP4 (sugar transporter 4)
- SUC1 (sucrose-proton symporter 1)
- SUC2 (sucrose-proton symporter 2)
- SUC5 (Major facilitator superfamily protein)
- SUC6 (sucrose-proton symporter 6)
- SUC7 (sucrose-proton symporter 7)
- SUC8 (sucrose-proton symporter 8)
- SUC9 (sucrose-proton symporter 9)
- SUT2 (sucrose transporter 2)
- SUT4 (sucrose transporter 4)
- UPS1 (ureide permease 1)
- UPS2 (ureide permease 2)
- UPS3 (ureide permease 3)
- UPS4 (ureide permease 4)
- UPS5 (ureide permease 5)
